Organism: Homo sapiens
Source: MSigDB 2026.2.Hs, BioCarta pathways

Members (5):
PRKCA, PLCG1, P2RY2, PRKCB, PTK2B

Gene set: BIOCARTA_ION_PATHWAY
Ion Channel and Phorbal Esters Signaling Pathway
